Gene set: guanyl-nucleotide exchange factor complex
Species: Homo sapiens
Database: Harmonizome dataset GO Cellular Component Annotations 2015
Description: A protein complex that stimulates the exchange of guanyl nucleotides associated with a GTPase. (Gene Ontology, GO_0032045)
Link: http://amigo.geneontology.org/amigo/term/GO:0032045
Set type: cellular component

Genes (7):
RGP1, RASGRP3, DGKI, PDE3B, RIC1, KNDC1, RAP1A
